# naphthalene catabolic process

Organism: Rattus norvegicus
Source: Gene Ontology annotations
Aspect: biological process
Evidence codes: ISO sequence orthology

The chemical reactions and pathways resulting in the breakdown of naphthalene.

Genes annotated directly (1):
- Cyp2f4 (cytochrome P450, family 2, subfamily f, polypeptide 4): acts upstream of or within, ISO | involved in, ISO

Identifier: GO:1901170
Synonyms: naphthalene breakdown; naphthalene catabolism; naphthalene degradation
Parent terms: is a hydrocarbon catabolic process
